Organism: Sus scrofa
Source: Gene Ontology annotations
Aspect: cellular component
Evidence codes: IEA electronic annotation

Genes annotated directly (1):
- VANGL2: located in, IEA

Further genes annotated to more specific terms (5):
- DES (desmin)
- GPR179 (G protein-coupled receptor 179)
- GRM6 (glutamate metabotropic receptor 6)
- LRIT3 (leucine rich repeat, Ig-like and transmembrane domains 3)
- SLC32A1 (solute carrier family 32 member 1)

GO term: cell pole
Either of two different areas at opposite ends of an axis of a cell.
Identifier: GO:0060187
Parent terms: is a cellular anatomical structure
Child terms with annotated genes: cell tip (5)
